sec23a
Homo sapiens, Harmonizome dataset GeneRIF Biological Term Annotations

Sec23 homolog A (S. cerevisiae). The protein encoded by this gene is a member of the SEC23 subfamily of the SEC23/SEC24 family. It is part of a protein complex and found in the ribosome-free transitional face of the endoplasmic reticulum (ER) and associated vesicles. This protein has similarity to yeast Sec23p component of COPII. COPII is the coat protein complex responsible for vesicle budding from the ER. The encoded protein is suggested to play a role in the ER-Golgi protein trafficking. [provided by RefSeq, Jul 2008] (NCBI Entrez Gene Database, 10484)

Set type: biological term
Association: gene-biological term associations from literature-supported statements describing functions of genes
Measurement: association by literature curation

Genes (4):
- CREB3L2 (cAMP responsive element binding protein 3 like 2)
- MIR375 (microRNA 375)
- SEC23A (SEC23 homolog A, COPII component)
- SEC23B (SEC23 homolog B, COPII component)
